Organism: Homo sapiens
Source: Harmonizome dataset GO Cellular Component Annotations 2015
Set type: cellular component

Genes (279):
ACSL4, ACVRL1, ADA, ADAM21, ADCY10, ADORA1, AGFG1, AGRP, ALCAM, AMFR, ANG, APOB, APOD, APOE, ARG1, ARHGEF2, ARHGEF7, ASCL1, ASIC2, ATP2B2, ATP7A, ATXN10, BEGAIN, BMPR1A, BMPR2,
BOC, BRINP3, BRS3, CABP1, CACNA1A, CACNA1B, CACNA1C, CAD, CALB1, CALCA, CAMK2N1, CANX, CASP5, CCN3, CCNG1, CCR2, CCR4, CDC42, CDK5, CDK5R1, CHAT, CHRNA3, CHRNA4, CIB1, CIT,
CNKSR2, CNTN2, CNTNAP2, COBL, CPLX1, CPLX2, CPNE5, CRHR1, CRIPT, CRMP1, CYBA, CYBB, CYGB, CYP17A1, DAB1, DAB2IP, DDC, DENND1A, DHODH, DIXDC1, DLG3, DNER, DPYSL2, DPYSL5, DRD4,
DVL1, EEF1A2, EFHC1, ELK1, ELOVL5, ENC1, EPHA5, EPHA7, EPHB2, ERMN, FABP7, FBXO31, FKBP4, FLNA, FRMD7, FZD3, GAL, GIP, GNAT1, GPM6A, GRIA1, GRIN3A, GRIN3B, GRK4, GSK3B,
GTF2I, HCFC1, HOMER1, HOMER2, HPN, HTR2A, HTR3A, IAPP, IGLON5, IGSF5, IGSF9B, IL6ST, ILK, INHA, ITPR3, KATNA1, KATNB1, KCNA1, KCND1, KCND3, KCNIP1, KCNIP4, KCNJ11, KCNJ14, KCNJ2,
KCNN1, KCNN2, KCNN3, KCNN4, KIF1A, KLC1, KLHL1, KLHL14, KLHL17, KNCN, KNDC1, LAMP1, LRP1, LRP4, LRP6, LRP8, LRRK2, LSAMP, MAP1S, MAP2, MAPK8IP2, MBP, MOB4, MTOR, MUL1,
MYH10, MYO10, MYO1D, MYO5A, MYO6, NCDN, NCF1, NDUFS7, NEGR1, NQO1, NRP1, NRSN1, NRSN2, NTM, NTRK1, NUMA1, OMP, OPCML, P2RX2, P2RX3, P2RX4, P2RX6, P2RX7, PAFAH1B1, PARD3,
PCP2, PDE1A, PDE1B, PHAX, PI4K2A, PICALM, PJVK, PLK3, PLXDC1, PMM1, PMM2, POLR2M, PPP1R1B, PPP5C, PPT1, PRKCA, PSD2, PSEN1, PSEN2, PTK2B, PTPRK, PURA, PVALB, PYCARD, RAB17,
RAB5A, RAB8A, RAC3, RACK1, RAPGEF2, RARA, RGS10, RHEB, RIN1, RPTOR, RRM1, RTN4, S100A5, S100B, SCN1A, SCN8A, SDC2, SEZ6, SEZ6L, SHANK2, SHROOM2, SIAH2, SKOR1, SLC12A5, SLC18A2,
SLC1A3, SLC1A4, SLC25A27, SLC31A1, SLC38A7, SLC5A7, SLC6A3, SLC8A3, SMURF1, SNAP47, SNCAIP, SNCB, SNCG, SNPH, SNX18, SOD1, SORL1, SOS1, SPTBN2, SPTBN4, SRD5A2, SRR, SST, STAR, STAU1,
STMN2, STRN, STRN3, SYT5, TAC1, TANC1, TBX21, TGFB1, TGFB2, TGFB3, TIMP2, TMPRSS3, TMPRSS5, TNFRSF1B, TNK2, TSC2, TUBB3, TUBB4A, TXN2, UBB, UBXN1, UCHL1, ULK1, VIP, VPS16,
VTI1A, VTI1B, ZNF385A, ZPR1

Set: neuronal cell body
The portion of a neuron that includes the nucleus, but excludes cell projections such as axons and dendrites. (Gene Ontology, GO_0043025)
Link: http://amigo.geneontology.org/amigo/term/GO:0043025
